TALBUTAL
Homo sapiens, Probes & Drugs

Targets (20):
- CHRNA4 (cholinergic receptor nicotinic alpha 4 subunit): antagonist
- CHRNA7 (cholinergic receptor nicotinic alpha 7 subunit): antagonist
- GABRA1 (gamma-aminobutyric acid type A receptor subunit alpha1): positive allosteric modulator; drug target
- GABRA2 (gamma-aminobutyric acid type A receptor subunit alpha2): positive allosteric modulator; drug target
- GABRA3 (gamma-aminobutyric acid type A receptor subunit alpha3): positive allosteric modulator; drug target
- GABRA4 (gamma-aminobutyric acid type A receptor subunit alpha4): positive allosteric modulator; drug target
- GABRA5 (gamma-aminobutyric acid type A receptor subunit alpha5): positive allosteric modulator; drug target
- GABRA6 (gamma-aminobutyric acid type A receptor subunit alpha6): positive allosteric modulator; drug target
- GABRB1 (gamma-aminobutyric acid type A receptor subunit beta1): positive allosteric modulator; drug target
- GABRB2 (gamma-aminobutyric acid type A receptor subunit beta2): positive allosteric modulator; drug target
- GABRB3 (gamma-aminobutyric acid type A receptor subunit beta3): positive allosteric modulator; drug target
- GABRD (gamma-aminobutyric acid type A receptor subunit delta): positive allosteric modulator; drug target
- GABRE (gamma-aminobutyric acid type A receptor subunit epsilon): positive allosteric modulator; drug target
- GABRG1 (gamma-aminobutyric acid type A receptor subunit gamma1): positive allosteric modulator; drug target
- GABRG2 (gamma-aminobutyric acid type A receptor subunit gamma2): positive allosteric modulator; drug target
- GABRG3 (gamma-aminobutyric acid type A receptor subunit gamma3): positive allosteric modulator; drug target
- GABRP (gamma-aminobutyric acid type A receptor subunit pi): positive allosteric modulator; drug target
- GABRQ (gamma-aminobutyric acid type A receptor subunit theta): positive allosteric modulator; drug target
- GRIA2 (glutamate ionotropic receptor AMPA type subunit 2): antagonist
- GRIK2 (glutamate ionotropic receptor kainate type subunit 2): antagonist
